branchiomeric skeletal muscle development
Rattus norvegicus, Gene Ontology annotations

The process whose specific outcome is the progression of the branchiomeric skeletal muscle over time, from its formation to the mature structure. The branchiomeric muscle is derived from cranial mesoderm and controls facial expression, pharyngeal and laryngeal function, operating the jaw. The muscle begins its development with the differentiation of the muscle cells and ends with the mature muscle. Branchiomeric muscles of mammals correspond to the gill musculature of fish.

Identifier: GO:0014707
Parent terms: is a muscle organ development; is a skeletal muscle tissue development
Aspect: biological process
Evidence codes: IEA electronic annotation; ISO sequence orthology; ISS sequence or structural similarity

Genes annotated directly (3):
- Msc (musculin): involved in, ISO
- Pitx1 (paired-like homeodomain 1): acts upstream of or within, ISO
- Tcf21 (transcription factor 21): involved in, ISS; IEA; ISO
